Organism: Rattus norvegicus
Source: Gene Ontology annotations
Aspect: molecular function
Evidence codes: ISO sequence orthology; ISS sequence or structural similarity

Genes annotated directly (1):
- Cth (cystathionine gamma-lyase): enables, ISS; ISO

GO term: L-cystine L-cysteine-lyase (deaminating) activity
Catalysis of the reaction: L-cystine + H2O = S-sulfanyl-L-cysteine + pyruvate + NH4+.
Identifier: GO:0044540
Parent terms: is a carbon-sulfur lyase activity
